negative regulation of pyruvate decarboxylation to acetyl-CoA
Mus musculus, Gene Ontology annotations

Any process that stops, prevents or reduces the frequency, rate or extent of the chemical reactions and pathways resulting in the formation of acetyl-CoA from pyruvate. In most organisms, this pathway links glycolysis to the TCA cycle, by a series of three reactions carried out by a multisubunit complex called the 'pyruvate dehydrogenase complex', even though pyruvate dehydrogenase activity describes only one of those reactions.

Identifier: GO:0160218
Synonyms: negative regulation of acetyl-CoA biosynthetic process from pyruvate
Parent terms: is a regulation of pyruvate decarboxylation to acetyl-CoA; is a negative regulation of acetyl-CoA biosynthesis
Regulates: negatively regulates pyruvate decarboxylation to acetyl-CoA
Aspect: biological process
Evidence codes: IEA electronic annotation; IMP mutant phenotype; ISO sequence orthology

Genes annotated directly (2):
- Pgk1 (phosphoglycerate kinase 1): involved in, IEA; ISO
- Sirt4 (sirtuin 4): involved in, IMP PMID:25525879; IEA; ISO
